PMC3260452 F2
Homo sapiens, Enrichr library PFOCR Pathways 2023

Study: PMC3260452
Set type: genes read from a pathway figure of a published paper
Resource: https://pfocr.wikipathways.org/

Genes (9):
- POMC (proopiomelanocortin)
- MC4R (melanocortin 4 receptor)
- BDNF (brain derived neurotrophic factor)
- AGRP (agouti related neuropeptide)
- NPY (neuropeptide Y)
- MC3R (melanocortin 3 receptor)
- TRH (thyrotropin releasing hormone)
- PCX
- PC (pyruvate carboxylase)
